# bis(5'-adenosyl)-pentaphosphatase activity (GO:0034432)

Organism: Mus musculus
Source: miEAA, GO Annotations indirect mature

microRNAs (5):
mmu-miR-19b-3p, mmu-miR-26a-5p, mmu-miR-301b-3p, mmu-miR-3065-5p, mmu-miR-340-5p
